autosomal dominant hypocalcemia
Homo sapiens, Rat Genome Database disease ontology annotations

A metal metabolism disorder characterized by autosomal dominant inheritance of variable degrees of hypocalcemia with normal to low levels of parathyroid hormone.

Identifier: DOID:0090109
Synonyms: HYPOC
Parent terms: is a autosomal dominant disease; is a metal metabolism disorder; is a Hypocalcemia
Child terms with annotated genes: Kenny-Caffey syndrome type 2 (2); autosomal dominant hypocalcemia 1 (1); autosomal dominant hypocalcemia 2 (1)
Evidence codes: IAGP association of genotype and phenotype; ISO sequence orthology

Genes annotated directly (5):
- AMELX (amelogenin X-linked): ISO PMID:15721149
- BGLAP (bone gamma-carboxyglutamate protein): ISO PMID:2106357
- CASR (calcium sensing receptor): IAGP from ClinVar; IAGP from ClinVar PMID:10935495; IAGP from ClinVar PMID:17698911; 6 more
- CYP27B1 (cytochrome P450 family 27 subfamily B member 1): ISO PMID:11416220
- PTH (parathyroid hormone): ISO PMID:22581996

Further genes annotated to more specific terms (3):
- GNA11 (G protein subunit alpha 11)
- FAM111A (FAM111 trypsin like peptidase A)
- TBCE (tubulin folding cofactor E)
